# TMEM56

Organism: Homo sapiens
Source: miEAA, miRTarBase mature

microRNAs (14):
hsa-miR-5698, hsa-miR-3135b, hsa-miR-5693, hsa-miR-6499-3p, hsa-miR-3617-3p, hsa-miR-4430, hsa-miR-21-5p, hsa-miR-338-5p, hsa-miR-143-5p, hsa-miR-3074-3p, hsa-miR-3652, hsa-miR-504-3p, hsa-miR-891a-3p, hsa-miR-122-5p
